# ribosome iModulon

Organism: Salmonella enterica Typhimurium LT2
Source: iModulonDB, dataset core
Method: independent component analysis of an RNA expression compendium
Expression variance explained: 0.95%

Member genes:
- rpsT (STM0043): 30S ribosomal subunit protein S20 [Translation, ribosomal structure and biogenesis]
- panD (STM0180): aspartate 1-decarboxylase [Coenzyme transport and metabolism]
- hupB (STM0451): DNA-binding protein HU-beta, NS1 (HU-1) [Replication, recombination and repair]
- ybeC (STM0632): putative Sec-independent protein secretion pathway component [Intracellular trafficking, secretion, and vesicular transport]
- cspD (STM0943): CspA-like protein but not cold shock induced [Transcription]
- acpP (STM1196): acyl carrier protein [Lipid transport and metabolism]
- yciN (STM1715): putative cytoplasmic protein [Function unknown]
- yecF (STM1949): putative cytoplasmic protein [Function unknown]
- rplY (STM2224): 50S ribosomal subunit protein L25 [Translation, ribosomal structure and biogenesis]
- rpsU (STM3209): 30S ribosomal subunit protein S21 [Translation, ribosomal structure and biogenesis]
- rpsO (STM3283): 30S ribosomal subunit protein S15 [Translation, ribosomal structure and biogenesis]
- yhbY (STM3298): putative RNA-binding protein [Translation, ribosomal structure and biogenesis]
- rpmA (STM3303): 50S ribosomal subunit protein L27 [Translation, ribosomal structure and biogenesis]
- rplU (STM3304): 50S ribosomal subunit protein L21 [Translation, ribosomal structure and biogenesis]
- rpsI (STM3344): 30S ribosomal subunit protein S9 [Translation, ribosomal structure and biogenesis]
- rpmG (STM3727): 50S ribosomal subunit protein L33 [Translation, ribosomal structure and biogenesis]
- rpmB (STM3728): 50S ribosomal subunit protein L28 [Translation, ribosomal structure and biogenesis]
- rpmH (STM3839): 50S ribosomal subunit protein L34 [Translation, ribosomal structure and biogenesis]
- rpmE (STM4096): 50S ribosomal subunit protein L31 [Translation, ribosomal structure and biogenesis]
- hupA (STM4170): DNA-binding protein HU-alpha [Replication, recombination and repair]

Category: Uncharacterized
